Organism: Sus scrofa
Source: Gene Ontology annotations
Aspect: molecular function
Evidence codes: IEA electronic annotation

Genes annotated directly (1):
- SLC32A1 (solute carrier family 32 member 1): enables, IEA

GO term: gamma-aminobutyric acid:proton antiporter activity
Enables the transfer of a solute or solutes from one side of a membrane to the other according to the reaction: 4-aminobutanoate(out) + H+(in) = 4-aminobutanoate(in) + H+(out).
Identifier: GO:0140800
Parent terms: is a proton transmembrane transporter activity; is a gamma-aminobutyric acid transmembrane transporter activity; is a secondary active monocarboxylate transmembrane transporter activity; is a amino acid:monoatomic cation antiporter activity
